Organism: Homo sapiens
Source: Harmonizome dataset GO Biological Process Annotations 2023
Set type: biological process
Association: gene-biological process associations from curated gene annotations
Measurement: association by literature curation

Genes (8):
- PRKN (parkin RBR E3 ubiquitin protein ligase)
- RNF185 (ring finger protein 185)
- UBE2D4 (ubiquitin conjugating enzyme E2 D4)
- UBE2T (ubiquitin conjugating enzyme E2 T)
- RNF6 (ring finger protein 6)
- TRIM62 (tripartite motif containing 62)
- UBE2S (ubiquitin conjugating enzyme E2 S)
- AMFR (autocrine motility factor receptor)

Set: protein K27-linked ubiquitination
A protein ubiquitination process in which a polymer of ubiquitin, formed by linkages between lysine residues at position 27 of the ubiquitin monomers, is added to a protein. (Gene Ontology, GO_0044314)
Link: http://amigo.geneontology.org/amigo/term/GO_0044314
